regulation of glial cell differentiation
Homo sapiens, Harmonizome dataset GO Biological Process Annotations 2015

Any process that modulates the frequency, rate or extent of glia cell differentiation. (Gene Ontology, GO_0045685)

Link: http://amigo.geneontology.org/amigo/term/GO:0045685
Set type: biological process

Genes (53):
ID4, ASPA, OLIG2, NOTCH1, SERPINE2, WDR1, DRD3, NTF3, CNTN2, LIF, LINGO1, HES5, NKX6-1, CTNNB1, DICER1, BIN1, NTRK3, DUSP10, EPHA4, LIN28A, ATF5, F2, NKX2-2, GPR37L1, RELA,
NKX6-2, DAB1, TNFRSF21, MYCN, SHH, TLR2, TP73, CXCR4, CLCF1, HES1, ID2, TENM4, PRPF19, NR2E1, RNF112, BMP2, HDAC2, NOG, IL6ST, CDK1, DLX1, DLX2, NF1, FGFR3, GSX2,
TCF7L2, ZNF488, PPARG
